Organism: Caenorhabditis elegans
Source: WormEnrichr library GO Biological Process AutoRIF
Set type: genes linked to the term through PubMed papers that mention both

Genes (22):
- lin-10 (Protein lin-10)
- B0280.11 (Putative tyrosine-protein phosphatase B0280.11)
- ehbp-1 (EH domain-binding protein 1)
- lev-10 (CUB domain-containing protein)
- itr-1 (Inositol 1,4,5-trisphosphate receptor itr-1)
- bkip-1 (BK channel Interacting Protein)
- acr-16 (Acetylcholine receptor subunit alpha-type acr-16)
- lev-9 (Protein lev-9)
- rab-10 (Ras-related protein Rab-10)
- nlg-1 (Carboxylesterase type B domain-containing protein;Neuroligin-1)
- eat-6 (Sodium/potassium-transporting ATPase subunit alpha)
- shn-1 (Protein shank)
- unc-40 (Netrin receptor unc-40)
- sol-1 (Suppressor of lurcher protein 1)
- maco-1 (Macoilin)
- slo-1 (BK channel;Calcium-activated potassium channel slo-1)
- snf-11 (Transporter)
- rab-3 (Ras-related protein Rab-3)
- unc-6 (Netrin unc-6)
- let-413 (PDZ domain-containing protein;Protein Scribble homolog let-413)
- rab-8 (Ras-related protein Rab-8A)
- glr-1 (Glutamate receptor 1)

Gene set: protein localization to postsynaptic membrane (GO:1903539)
